r7 part of spinal vestibular nucleus
Mus musculus, Enrichr library Allen Brain Atlas

Set type: genes expressed above or below the brain average in a brain structure
Resource: http://www.brain-map.org/

Up-regulated or higher (301):
Arhgap10, Pax7, Lin54, Tmem80, C12ORF73, Bpifc, Ube2r2, Gsdmd, Tmem208, Gne, Gsc, Tc2n, Odf1, Qtrt2, Rft1, Il7, Zbtb49, Trmu, Sdr16c5, Brca1, Mxra8, Pabir2, 2510039O18Rik, Myo5c, Pjvk,
Caps2, Lrrc3c, Mbnl1, Sp7, Acadsb, Tcirg1, Nt5c1b, Hmx1, Mgmt, C9ORF50, Otx2, SLC22A24, Cep164, Col4a6, Klf1, Krt5, Itgb1bp2, Tyw2, Gimap1-gimap5, Pigx, Rasip1, Kcnj13, Mybpc3, Zfp518a, Cntd1,
Prlr, Nod1, Cblif, Upk3b, Gen1, C2ORF40, Adamts5, Lipe, Pkn3, Apoa5, Timp4, KIAA1919, Lyzl6, Scgb3a1, Scrn2, Scara5, Cdh3, Il17d, Ing3, ZNF383, Fez2, Creb3l1, Ptges3l, Acrbp, Cep70,
Brs3, Or51e1, Eya4, Smad6, Batf, C5ORF28, Gpr157, Alms1, Rrm1, Taf5, Kcnd1, Wfdc8, Zc3h12c, Trpv4, Mybl1, Tns1, Snapc5, Smc1a, Elmod2, Efemp1, Gpx5, Abca7, Lama1, Spag4, Dmxl1,
Hoxa2, Adam32, LOC100505478, Fyttd1, Rab32, Pms1, Dram2, Ido1, Nkrf, DEFB116, Ptpn7, Itgax, Hmbs, Lyz1, Dtymk, Mis18bp1, Slc25a40, Stk17b, Il1rl2, Zfp654, Ak8, Cdh15, Dnmt3b, Cyp7a1, Saxo6,
Fbn1, Hmmr, Cpvl, Pigb, Als2cl, Ghrh, Mrpl9, ZNF444, Gfi1, Ooep, Kcna7, Mat1a, Mr1, Pax8, Aspg, Nccrp1, Tsen54, Fam161a, Ptprc, Tyms, C9ORF173, Itpr2, Dipk1a, Pofut4, Kcna10,
Tmem232, Tigd4, Fbxo5, Cd74, Cacna1s, Gc, Pcdh9, Ccdc42, Acot4, Dnmt3a, Slc34a2, Esrrg, Art5, VN1R4, Plxdc1, Arhgap29, Cdcp1, Nphs2, Tmem245, Olr1, Kcng2, Fgfrl1, Hnf4g, Ctnna3, Tarbp2,
Adam7, Mfsd1, Mrpl10, Ing1, Tinag, Itpkb, Kcnj1, Rhof, Fbxo24, Calu, Cacna2d4, Hoxb2, Acbd3, Trim72, Kbtbd3, Adamts3, Dnlz, Fes, Abca4, Sec31b, Xpnpep2, Plekhn1, Eci2, Cldn2, Tlr5,
Prox2, Acaa2, Mto1, Sec16b, Mmrn2, Stra6, Sipa1l2, Lsp1, Pkp1, Lpcat2, Eif2a, Spint4, Tmem39a, Phox2b, Rgs10, Abca13, SAA2-SAA4, Taar9, Lgals3bp, Comtd1, Slc6a16, Dusp28, Asb12, Il21r, Ncr1,
Acad9, Lrit2, Gja3, Mafk, Spata9, Tekt4, Ankrd27, Tas2r146-ps1, Slc22a8, Ccdc82, SIGLEC8, Sit1, Hibch, Id1, Ess2, Samhd1, Cc2d1b, Bmpr1a, Aurkb, Tspo, Acacb, Crispld2, Shc4, Hoxc4, Myo1h,
Sox11, Vwa2, KIAA0430, Pkd1l3, Cln8, Trpv6, Nynrin, Phldb2, Cmc1, Or51s1, Nrm, Mmp2, Timp3, Steap4, Alpl, Nmral1, LOC81691, Timm17a, Apool, Zan, Sgcg, Bcl2a1a, Osbpl1a, Spata22, Fastkd1,
Folr1, Pcdhb2, Btnl9, Tcn2, Lrrc52, Fancm, Klkb1, Sftpc, Zkscan2, Hepacam2, R3hdml, Pikfyve, Irak1bp1, Nrl, En2, Cd300lf, SLCO1B3, Ocel1, Galnt12, Mbd3l1, Rnf152, C16ORF58, Bmp10, P2ry2, Wnt7a,
Nfyc

Down-regulated or lower (300):
Ramp1, Srpk3, Tmem185b, Rhobtb2, Stat6, Me2, Dapk1, Tef, Chd3, Poglut2, Fgf3, Kctd16, Fermt1, Ferry3, Ftsj3, Ca4, Llgl2, Rnf180, Zfp410, Isca1, Cnpy4, Qpct, Mcfd2, Rpl11, Apba3,
Med29, Slc4a1ap, Kdm4b, Use1, Lztr1, Prr14, Brox, Rmnd5b, Tafa3, Wdr5, Fbxo25, Dhx30, Shmt1, Rab24, Nedd4l, Nono, Spsb2, Cinp, Lmbrd1, Angel2, Eif3m, Uhrf1, Gps1, Cog8, Plod2,
Spats2l, Rps15, Lmbr1, Mmp17, Pcbp4, Lipc, Usp4, Rnpc3, OR13C8, Ppef2, Osgep, Herc1, ZNF644, Nucb2, Atp11b, Rnasek, Lrrtm1, Epm2aip1, Tgfbr1, Bace2, Lect2, Pecr, Rflnb, Snx33, P4ha1,
Tomm6, Gpr4, Tmbim6, Trappc9, Mageb16, Ciao3, Kri1, Rtn4rl1, Kansl1, Ltf, Nudc, Macroh2a1, Kras, Kcng3, Tmem82, Ptgs2, Stk16, Cntnap3, Cbfa2t3, Comt, Maml3, Adpgk, Cybb, Med27, Nucks1,
Matn4, Grip1, Esco1, C5ORF30, Ccn4, Crim1, Rps21, Sfxn2, Aqp3, Xpo1, Arr3, Ift38, Bcl2l2, Taf12, Alas1, Sox2, Cry2, Il13ra1, Oaf, Rnf2, Zbtb2, Gamt, Eif2s1, Sbds, Pigyl,
Mtmr10, Nectin2, Rchy1, Smpd4, Nr3c1, Med6, Cox7a2, Mnd1, Hsd17b10, Cyp17a1, Snrnp70, Nell2, Csnk1e, Tubg2, Slc15a2, Pank1, Tmeff2, Mical1, Txndc11, Nedd8, Exosc7, Wipf1, Rad54l, Atad1, Mtif2,
Hook1, Dab1, Dpagt1, Ccdc28a, Anapc16, Mrpl30, Spcs1, Dctn6, Rtl6, Lix1, Wwp2, Evc, Fbxw11, Ankmy2, Tspan10, Vti1b, Eef1g, Mical2, Dcaf12, Pdilt, Cpxm2, Prr12, Cyp46a1, Senp6, Phf14,
Aadac, Ube2k, Egfl7, Dnaja4, Zfp42, Riok2, Ssx2ip, Nr2f1, OR2T8, Nme7, Cpne7, Fcsk, Tmem183a, Lrrc3b, Dhfr, Fyn, Dcxr, Cnot6l, Ube2t, Fmo2, Adnp2, Rfc3, Nek7, Dgkg, Gng4,
Gnpat, Fbxw4, Yipf5, Zbtb8b, Rcc1, Enox1, Casp7, Ube2h, Rps3, Cmklr2, Psmd3, Gtf3c5, Atg13, Mrps16, Ehd2, Zfp207, Mlf2, C12ORF10, Ptrh2, Mrpl35, Nsf, Mtmr9, Trafd1, Dync1li1, Fmo1,
Dapk2, Twsg1, Zmynd11, Ssr3, Pprc1, Pex3, Cdc42ep2, Sar1a, Ccnb1, Cdk5, Ero1a, Cbx7, Ube2a, Cnot10, Fkbp1a, REG1A, Sdccag8, Npepps, Sltm, Apip, Pkm, Tbc1d13, Eef1b2, Thsd1, Mpo,
Anapc4, Ctsh, Spats2, Katnal1, Rasal1, Pcdh1, Hpcal4, Trip13, Hbs1l, Selenok, Exoc6, Acot8, Vipr2, Gtf2a2, Pdzd4, Fah, Cog2, Exosc10, Egln3, Dnajc4, Senp2, Tmem79, Cyc1, Marcksl1, Oplah,
Peli1, Ap4m1, Sec63, Enpp3, Cdca7, Arid3b, SERPINA1, Cripto, Arid1b, Ahsa1, Srpx2, Rnf121, Arg1, Ncoa3, B3galnt1, Parp8, Nck2, Mis12, Xylt2, Atpsckmt, Slc36a2, Nsun4, Tagap, Mn1, Ccnb2
